MON2
Homo sapiens, Harmonizome dataset Pathway Commons Protein-Protein Interactions

MON2 homolog (S. cerevisiae).  (NCBI Entrez Gene Database, 23041)

Link: http://www.ncbi.nlm.nih.gov/gene/23041
Set type: interacting protein
Association: protein-protein associations from low-throughput or high-throughput protein-protein interaction data
Measurement: association by data aggregation

Genes (659):
AP3D1 RAB1A ILK MED14 BLOC1S2 MED17 TNK1 CYB5R3 RHEB CAB39 VCP TOR1AIP1 SEPTIN8 SUCLA2 ZFPL1 ALDH3A2 UNC45A TMEM161A WRNIP1 SIGMAR1 RAI14 SH3GL2 RAP1GDS1 VPS11 SMAD2
TRAPPC4 YWHAB PRKAR2A ATP6V0C USO1 HLA-B ESYT1 ERBIN CLPX TBC1D1 CDC42BPB STX5 ARL5A DYNC1LI2 COPA USE1 PLIN3 XPO1 ARFGEF1 LAMTOR3 YME1L1 TNFRSF1A SLC25A5 PRKAG1 STX17
OSBPL11 DGKQ RALB DNM1L OSBPL8 SCAMP4 GOPC VPS28 HIP1R XPO4 MED8 PCYOX1 BLOC1S4 RAB5A KLHDC2 EPB41L2 SMC4 OXSR1 ARHGAP17 VAPB TBC1D9B IPO8 KIF11 MED4 SNX1
ELMO3 TM9SF4 GDPD1 DYNC1I2 SNX9 PSAP PLEKHF2 MAP2K3 SNX17 AP2M1 SEPTIN9 ATP5F1B SRP72 CLPTM1 RIC8A CLPB PHLDA3 MVB12A VPS36 GGA1 CISD2 RAB3GAP2 TIMM50 TELO2 KLC1
ABI1 IST1 RAB18 SNX7 GCN1 SCCPDH GOSR1 DHCR7 GOSR2 HOOK2 DHRS7 CHEK1 ARHGEF10L CSNK1D NUP205 STK38 RDH11 DYNC1LI1 PRKDC RPS6KA1 OSBP ARAF PGAM5 SNX15 COPB2
PPT1 IRF9 TMED1 COG3 CYP51A1 DNAJA2 RAB20 TBC1D17 DHRS7B GPRC5A STXBP2 LMBR1 RAD23B NAPG LYN CDK1 FANCD2 ATP6V1E1 CIB1 AP1S1 MYOF SNAP23 CAPRIN1 AP2A2 SNF8
SLC3A2 RPN1 DYNLL1 RABL2A UBE3C SPTLC2 RPS6KA5 ATP2B4 MAPK14 VPS16 ZW10 COG5 SPTLC1 VPS51 STEAP3 MMS19 AGK CDC23 CLTA SMC1A VPS45 HAUS3 VPS33B SNX5 GBA1
STX12 PACSIN2 PTPN6 ARL2 EXOC2 PDS5A NDUFS3 STAT5B LETM1 SFT2D2 TTC19 MAPK8 PICK1 STX18 SNX6 EXPH5 MED23 ATP6V1H PIKFYVE SEC61B TSC1 RAP1A PCTP CERS1 TFRC
FAF2 MED12 LRRC59 PPP1CA RAB9A MED13 COG4 SCFD1 TAP2 HOOK1 NEK6 PTPN9 CDK5 EXOC1 PAAF1 CLASP2 LAMP2 ATP6V1D SRPRB SYNJ2BP CLCN7 NIPSNAP1 NAPA EXOC4 VPS26A
CDK19 ARHGEF26 VPS29 MAD2L1 BNIP1 ARL15 FNBP1L RPS6KA4 PITPNM1 NIBAN2 MED25 MTOR CDC42BPG FAR1 ABR GGA3 ARL8B SCAMP2 HSPD1 PSMC6 VPS33A TGFBRAP1 SH3GLB1 RMND1 GTPBP1
GNPAT FIG4 WASHC5 NCSTN SPC25 STAT6 SCFD2 FLII CHP1 COPE MCM2 PTP4A1 PGRMC1 EXOC6 TBC1D15 APPL2 CALR RAB4A RAB6A RIN1 STAT3 REPS1 ACAP2 WDFY3 MED26
CSNK2A2 LRBA MAP1S PTK2 RUFY1 MOB1B ANXA9 TSG101 FDFT1 NCLN TBC1D4 CDC42SE2 RAB35 STT3B NEDD1 TJP2 TNFRSF1B B3GNT1 KHDRBS1 NOP58 DOCK1 RAB14 XPOT VASP VPS25
PTPN1 GRTP1 STARD7 PDZD8 YWHAZ PDCD4 SLC30A9 GPAT4 SNX3 MTDH MED13L MAPK3 IPO7 NSF HLA-C DNAJA1 MED20 CDK11A LRPPRC ARFRP1 TRAP1 ATR MAP2K4 SCAMP1 AP2B1
DYNLRB1 TRAFD1 LIN7C GM2A SHD NAAA AFG3L2 CALM1 SEPTIN10 APMAP TRIM28 RPL3 TNFAIP8 MTX1 CAD WASH2P ERBB3 BAIAP2 SMC3 YKT6 SACM1L JAK1 COPZ1 ROCK1 VAT1
ZWILCH SRP68 NUDC AGPS PLEK2 TUBA1B SNTB2 HSD17B12 RAB7A RHOT1 PITPNA RRAS2 RAC1 SGK3 DDOST RALA VPS18 EHD4 ERGIC1 MED24 LMAN2 ARFGEF2 STX3 NCAPG RSU1
ARHGEF1 GBF1 PIK3R4 RHOT2 ADRM1 CIP2A HSPA1B MAP2K2 SNX8 RPL14 EPHB2 NUP93 RANBP1 PPM1B ATP5PO ARL6IP1 TMX1 RAB43 PPP6C ACSL4 PTK2B TTI1 WASHC4 TUBA1C RAB25
HEATR1 VAC14 VPS52 COPB1 HAX1 ERGIC2 ACSF2 ATG3 PHLDA2 PLA2G4A EPB41L5 NOMO1 EXOC7 PMF1 NAGLU SCYL1 SKP1 CTSA RUVBL1 HAUS1 PLEKHA1 DYNC1H1 FGD4 GNAQ GADD45GIP1
VPS35 GOLGA7 TOMM70 NLRX1 UNC93B1 STAT1 CASK MAPKAPK2 STT3A CDIPT RFC3 ANXA6 MED27 SMAD4 RAB8A CPLX1 LANCL1 TM9SF1 SH3BP1 FGD3 NKIRAS2 SEPTIN2 SEL1L SH2D3A TBC1D10B
SELENBP1 ATP1B3 ARHGAP18 ARHGAP8 CHMP6 RANGAP1 GOLT1B HUWE1 KIF5B SEPTIN7 HTT ANKFY1 ATAD3B HECTD1 GOLPH3L ATP1A1 MAPK1 GALC GSK3B TNPO1 AIFM1 PPP2R2A VRK1 PSEN1 GOLIM4
POLR2B AP2A1 PRKAA1 GDI2 URGCP HSPA8 DOP1B ERLIN2 SNX27 ATP5PB ACSL3 RAB21 TUBGCP2 COMT ANAPC7 TRAPPC3 RHOG GOLGA2 HM13 AP3B1 YIF1A PPP2R1B LAMP1 SLC7A5 SEC22B
RAB1B ATP2A2 DNAJB12 EXOC3 SEC61A1 NF1 FERMT1 SCO2 TUBB4B PIK3R1 RPS6KA3 YWHAE AKAP8L DDX20 LPCAT1 TMED9 VPS39 STXBP3 CUX1 MED16 TLN1 PDS5B ARHGAP1 ARF6 EGFR
RAB13 NUP210 GNA11 TXLNA NDUFS2 RHOA GLUD1 PYCR2 HACD3 STAM SH3GLB2 MED29 SNX12 MAPK13 NSDHL EMD DIAPH1 HGS TRAPPC5 RINT1 ARCN1 YWHAG SDF4 SEPTIN11 SYK
PTGES2 STX4 ATP5F1A RAP2B BCAP31 STAT5A ATP5F1C POLR2A OSBPL3 YWHAQ EXOC5 MOGS ARAP3 SNX4 DDB1 KLC4 CANX RBX1 XPO5 AUP1 PTOV1 UBC SNX2 MED9 MOSPD2
TAOK3 MYO6 MDN1 AP3S1 KLC2 ATP6V1B2 CCNC AP3M1 VAPA ATAD3A SNX14 XPO7 ITPK1 SPAG5 TAOK1 VAMP3 EPHX1 EXOC8 RTN4 USP9X CLN5 DCTN2 VPS37B RAB5B CLCC1
TAGLN2 PGRMC2 VTA1 ARHGEF2 ATP6V1C2 STX7 GAPVD1 CSTF1 KPNA2 CKAP5 RAB5C NEK9 CDC42 STOML2 SNAP29 STK39 EHD1 RAB11A SLC25A3 NRAS DUSP3 HIP1 TAP1 RAB2A TRIP13
DOCK5 PHGDH WDFY1 RB1 KNTC1 SNAPIN RHOF NF2 MED15 ESYT2 BIN1 NEU1 SCAMP3 SEC61G WLS HADHA MVP TBCD ECSIT GOLPH3 BLOC1S1 LEMD3 LSG1 RRAS SEC31A
DTNBP1 TUFM SNX13 RDH13 ATP6V1A PRKAB1 ACSL1 DPM1 SCARB2
